regulation of blood vessel remodeling
Mus musculus, Gene Ontology annotations

Any process that modulates the rate, frequency or extent of blood vessel remodeling, the reorganization or renovation of existing blood vessels.

Identifier: GO:0060312
Synonyms: regulation of blood vessel remodelling
Parent terms: is a regulation of anatomical structure morphogenesis; is a regulation of tissue remodeling
Regulates: regulates blood vessel remodeling
Child terms with annotated genes: negative regulation of blood vessel remodeling (3); regulation of pulmonary blood vessel remodeling (1); positive regulation of blood vessel remodeling (3)
Aspect: biological process
Evidence codes: IMP mutant phenotype; TAS traceable author statement

Genes annotated directly (3):
- Flt4 (FMS-like tyrosine kinase 4): involved in, IMP PMID:9794766
- Gja1 (gap junction protein, alpha 1): involved in, TAS PMID:20299672
- Ceacam1 (CEA cell adhesion molecule 1): involved in, IMP PMID:16680193

Further genes annotated to more specific terms (7):
- Abr (active BCR-related gene)
- Bcr (BCR activator of RhoGEF and GTPase)
- Cst3 (cystatin C)
- Hrg (histidine-rich glycoprotein)
- Il18 (interleukin 18)
- Lrp1 (low density lipoprotein receptor-related protein 1)
- Tmbim1 (transmembrane BAX inhibitor motif containing 1)
